Organism: Homo sapiens
Source: miEAA, miRPathDB GO Biological process mature

microRNAs (28):
- hsa-miR-199a-5p
- hsa-miR-138-5p
- hsa-miR-181a-5p
- hsa-miR-452-5p
- hsa-miR-128-3p
- hsa-miR-29b-3p
- hsa-miR-130a-3p
- hsa-miR-34b-5p
- hsa-miR-100-5p
- hsa-miR-105-5p
- hsa-miR-155-5p
- hsa-miR-3678-5p
- hsa-miR-34a-5p
- hsa-miR-33a-5p
- hsa-miR-19a-3p
- hsa-miR-422a
- hsa-miR-199a-3p
- hsa-miR-126-3p
- hsa-miR-99a-5p
- hsa-miR-21-5p
- hsa-miR-9-5p
- hsa-miR-206
- hsa-miR-205-5p
- hsa-miR-203a-3p
- hsa-miR-27a-3p
- hsa-miR-1471
- hsa-miR-22-3p
- hsa-miR-124-3p

microRNA set: regulation of lipid metabolic process
